postsynaptic specialization assembly
Homo sapiens, SynGO

GO term: GO:0098698

Annotated genes (7):
- NLGN3 (neuroligin 3): PMID 17897391 (cultneuron, confocal, antibody)
- NTNG2 (netrin G2): PMID 16980967 (cultneuron, nonneuron, confocal, overexpression)
- DOCK7 (dedicator of cytokinesis 7): PMID 21041412 (intacttissue, confocal, knockout)
- NLGN2 (neuroligin 2): PMID 19755106 (intacttissue, cultneuron, nonneuron, confocal, patchclamp, ip, y2h, knockout, overexpression, antibody); PMID 15620359 (cultneuron, nonneuron, confocal, patchclamp, overexpression)
- CRKL (CRK like proto-oncogene, adaptor protein): PMID 21041412 (intacttissue, confocal, knockout)
- CRK (CRK proto-oncogene, adaptor protein): PMID 21041412 (intacttissue, confocal, knockout)
- NLGN1 (neuroligin 1): PMID 15620359 (cultneuron, nonneuron, confocal, overexpression)
